microRNA set: positive regulation of toll-like receptor signaling pathway (GO:0034123)
Species: Mus musculus
Database: miEAA, GO Annotations indirect mature

microRNAs (2):
mmu-miR-124-3p, mmu-miR-3065-5p
